Organism: Caenorhabditis elegans
Source: WormBase phenotype annotations

Genes whose perturbation gives this phenotype (5):
- egl-38 (Paired box protein 5 homolog): (allele) WBPaper00025221
- bltp-3B (Chorein N-terminal domain-containing protein): (allele) WBPaper00040698
- egg-6 (Leucine-rich repeat-containing protein egg-6): (allele) WBPaper00040698
- let-4 (Leucine-rich repeat-containing protein let-4): (allele) WBPaper00040698
- cwn-2 (Protein Wnt-2): (allele) WBPaper00035405

Phenotype: excretory duct cell morphology variant
Any variation in the morphological appearance of the excretory duct cell compared to control animals.
Identifier: WBPhenotype:0000917
Parent terms: is a excretory secretory system morphology variant; is a epithelial cell morphology variant
